Phenotype: melanin biosynthetic process from tyrosine
Species: Danio rerio
Database: ZFIN single-gene phenotypes, by affected structure or process
Description: The chemical reactions and pathways resulting in the formation of melanin from other compounds, including tyrosine.
Identifier: GO:0006583
Synonyms: melanin anabolism from tyrosine; melanin formation from tyrosine; melanin synthesis from tyrosine
Parent terms: is a melanin biosynthetic process
Aspect: biological process

Genes whose perturbation gives this phenotype (1):
- tyr (tyrosinase): (disrupted) tyr<zf451/zf451> ZDB-PUB-130830-3
